Organism: Mus musculus
Source: Gene Ontology annotations
Aspect: molecular function
Evidence codes: IDA direct assay; IEA electronic annotation; ISO sequence orthology; ISS sequence or structural similarity

Genes annotated directly (5):
- Aqp1 (aquaporin 1): enables, IDA PMID:10644730; IEA; ISO
- Aqp2 (aquaporin 2): enables, ISO; IEA
- Slc14a1 (solute carrier family 14 (urea transporter), member 1): enables, IDA PMID:11792714
- Slc4a11 (solute carrier family 4, sodium bicarbonate transporter-like, member 11): enables, ISS; IEA; ISO
- Slc5a1 (solute carrier family 5 (sodium/glucose cotransporter), member 1): enables, ISS; ISO

Shown not to apply (1):
- Pdpn (podoplanin): enables, IDA PMID:9651190

Further genes annotated to more specific terms (10):
Aqp11 Aqp12 Aqp3 Aqp4 Aqp5 Aqp6 Aqp7 Aqp8 Aqp9 Mip

GO term: water transmembrane transporter activity
Enables the transfer of water (H2O) from one side of a membrane to the other.
Identifier: GO:0005372
Parent terms: is a transmembrane transporter activity
Child terms with annotated genes: water channel activity (12)
